regulation of T cell migration
Homo sapiens, Gene Ontology annotations

Any process that modulates the frequency, rate or extent of T cell migration.

Identifier: GO:2000404
Synonyms: regulation of T lymphocyte migration; regulation of T-cell migration; regulation of T-lymphocyte migration
Parent terms: is a regulation of lymphocyte migration
Regulates: regulates T cell migration
Child terms with annotated genes: regulation of T cell chemotaxis (13); negative regulation of T cell migration (7); positive regulation of T cell migration (32); regulation of T cell extravasation (4); regulation of thymocyte migration (4)
Aspect: biological process
Evidence codes: IDA direct assay; IEA electronic annotation; ISS sequence or structural similarity

Genes annotated directly (4):
- SPN (sialophorin): involved in, IEA; ISS
- SPNS2 (SPNS lysolipid transporter 2, sphingosine-1-phosphate): involved in, ISS
- GPR15LG (G protein-coupled receptor 15 ligand): involved in, IDA PMID:28900043
- CCR6 (C-C motif chemokine receptor 6): involved in, ISS; IEA

Further genes annotated to more specific terms (40):
AIF1, TMEM102, ITGB3, WNK1, CXCL12, ADAM10, RIPK3, RHOA, RIPOR2, CXCL10, CXCL13, P4HB, ADAM8, CD200, AIRE, ADAM17, CCL5, ASCL2, LRCH1, CCR2, CD69, ABL1, XCL1, CCL20, TNFRSF14,
FADD, ABL2, OXSR1, CD200R1, APOD, DOCK8, APP, ITGA4, STK39, S100A7, LGALS9, WNT5A, CCL21, PYCARD, IL27RA
